Organism: Caenorhabditis elegans
Source: WormCat

Genes (17):
ben-1, mec-12, mec-7, tba-1, tba-2, tba-4, tba-5, tba-6, tba-7, tba-8, tba-9, tbb-1, tbb-2, tbb-4, tbb-6, tbg-1, Y19D2B.1

Category: Cytoskeleton: microtubule: tubulin
